Organism: Homo sapiens
Source: Human Phenotype Ontology gene annotations

Genes with this phenotype in their diseases (12):
- STOX1 (storkhead box 1): Preeclampsia (ORPHA:275555, very frequent)
- RGS5 (regulator of G protein signaling 5): essential hypertension, genetic (OMIM:145500)
- AGTR1 (angiotensin II receptor type 1): essential hypertension, genetic (OMIM:145500)
- ADD1 (adducin 1): essential hypertension, genetic (OMIM:145500)
- ATP1B1 (ATPase Na+/K+ transporting subunit beta 1): essential hypertension, genetic (OMIM:145500)
- GNB3 (G protein subunit beta 3): essential hypertension, genetic (OMIM:145500)
- CYP3A5 (cytochrome P450 family 3 subfamily A member 5): essential hypertension, genetic (OMIM:145500)
- FLT1 (fms related receptor tyrosine kinase 1): Preeclampsia (ORPHA:275555, very frequent)
- ECE1 (endothelin converting enzyme 1): essential hypertension, genetic (OMIM:145500)
- PTGIS (prostaglandin I2 synthase): essential hypertension, genetic (OMIM:145500)
- AVPR2 (arginine vasopressin receptor 2): nephrogenic syndrome of inappropriate antidiuresis (OMIM:300539, 2/2)
- CORIN (corin, serine peptidase): Preeclampsia (ORPHA:275555, very frequent)

Phenotype: Elevated systolic blood pressure
Abnormal increase in systolic blood pressure.
Identifier: HP:0004421
Synonyms: Elevated systolic BP
Parent terms: is a Increased blood pressure
